Organism: Macaca mulatta
Source: Gene Ontology annotations
Aspect: biological process
Evidence codes: IBA biological aspect of ancestor

Genes annotated directly (1):
- LYN (LYN proto-oncogene, Src family tyrosine kinase): involved in, IBA

Further genes annotated to more specific terms (12):
- MYO1G (myosin IG)
- FGR (FGR proto-oncogene, Src family tyrosine kinase)
- FYN (FYN proto-oncogene, Src family tyrosine kinase)
- NOS2 (nitric oxide synthase 2)
- VAV1 (vav guanine nucleotide exchange factor 1)
- SRC (SRC proto-oncogene, non-receptor tyrosine kinase)
- YES1 (YES proto-oncogene 1, Src family tyrosine kinase)
- IFNG (interferon gamma)
- NR4A3 (nuclear receptor subfamily 4 group A member 3)
- VAV3 (vav guanine nucleotide exchange factor 3)
- FCER2 (Fc epsilon receptor II)
- VAV2 (vav guanine nucleotide exchange factor 2)

GO term: Fc receptor mediated stimulatory signaling pathway
The series of molecular signals generated as a consequence of a the binding of the Fc portion of an immunoglobulin by an Fc receptor capable of activating or perpetuating an immune response. The Fc portion of an immunoglobulin is its C-terminal constant region.
Identifier: GO:0002431
Synonyms: Fc receptor mediated stimulatory signalling pathway; Fc-receptor mediated stimulatory signaling pathway
Parent terms: is a immune response-activating cell surface receptor signaling pathway
Child terms with annotated genes: Fc-gamma receptor signaling pathway involved in phagocytosis (11); positive regulation of mast cell activation by Fc-epsilon receptor signaling pathway (1)
